positive regulation of sporulation
Dictyostelium discoideum, Gene Ontology annotations

Any process that activates, maintains or increases the frequency, rate or extent of sporulation, the process whose specific outcome is the progression of a spore over time, from its initiation to the mature structure.

Identifier: GO:0043938
Parent terms: is a regulation of sporulation; is a positive regulation of developmental process
Regulates: positively regulates sporulation
Child terms with annotated genes: positive regulation of sporulation resulting in formation of a cellular spore (2)
Aspect: biological process
Evidence codes: IMP mutant phenotype

Genes annotated directly (2):
- CRTF (transcription factor): involved in, IMP PMID:11493573
- gpaH (G-protein subunit alpha 8): acts upstream of or within, IMP PMID:19635129

Further genes annotated to more specific terms (2):
- srfA (MADS-box transcription factor)
- alxA (ALG-2 interacting protein X)
